Organism: Candida parapsilosis CDC317
Source: Gene Ontology annotations
Aspect: cellular component
Evidence codes: IEA electronic annotation

Genes annotated directly: located in, IEA (27):
CPAR2_302670 CPAR2_214070 PR26 CPAR2_801000 CPAR2_700170 CPAR2_107390 CPAR2_206710 CPAR2_208280 NUP85 CPAR2_206520 CPAR2_206400 CRM1 NSP1 CPAR2_800490 TIF34 NUP84 MAD2 CPAR2_106230 GLE2 RNA1 GLE1 CLB2 NUP49 CPAR2_806460 PRE6
PDR6 SEH1

GO term: nuclear periphery
The portion of the nuclear lumen proximal to the inner nuclear membrane.
Identifier: GO:0034399
Parent terms: is a cellular anatomical structure; part of nuclear lumen
